D-ribulokinase activity
Sus scrofa, Gene Ontology annotations

Catalysis of the reaction: ATP + D-ribulose = ADP + D-ribulose 5-phosphate.

Identifier: GO:0019150
Parent terms: is a phosphotransferase activity, alcohol group as acceptor; is a carbohydrate kinase activity
Aspect: molecular function
Evidence codes: IBA biological aspect of ancestor

Genes annotated directly (1):
- FGGY (FGGY carbohydrate kinase domain containing): enables, IBA
